Organism: Danio rerio
Source: Gene Ontology annotations
Aspect: biological process
Evidence codes: IEA electronic annotation

Genes annotated directly (1):
- fbxw7 (F-box and WD repeat domain containing 7): involved in, IEA

GO term: negative regulation of osteoclast development
Any process that stops, prevents or reduces the frequency, rate or extent of osteoclast development.
Identifier: GO:2001205
Synonyms: negative regulation of osteoclast cell development
Parent terms: is a negative regulation of osteoclast differentiation; is a regulation of osteoclast development
Regulates: negatively regulates osteoclast development
